Organism: Homo sapiens
Source: miEAA, GO Annotations mature

microRNAs (1):
- hsa-miR-21-5p

microRNA set: negative regulation of cartilage development (GO:0061037)
